Organism: Homo sapiens
Source: Harmonizome dataset DisGeNET Gene-Disease Associations
Set type: disease
Association: gene-disease associations curated from genetic association studies
Measurement: genetic association by data aggregation from genome-wide association and other genetic association studies

Genes (43):
- ABL1 (ABL proto-oncogene 1, non-receptor tyrosine kinase)
- ADAR (adenosine deaminase RNA specific)
- ANPEP (alanyl aminopeptidase, membrane)
- APAF1 (apoptotic peptidase activating factor 1)
- ASXL1 (ASXL transcriptional regulator 1)
- BCR (BCR activator of RhoGEF and GTPase)
- CDKN2B (cyclin dependent kinase inhibitor 2B)
- CHAF1A (chromatin assembly factor 1 subunit A)
- CNTNAP1 (contactin associated protein 1)
- CTNNB1 (catenin beta 1)
- CTR9 (CTR9 component of Paf1/RNA polymerase II complex)
- CXCR4 (C-X-C motif chemokine receptor 4)
- DDX43 (DEAD-box helicase 43)
- DNMT3A (DNA methyltransferase 3 alpha)
- ELP1 (elongator acetyltransferase complex subunit 1)
- ETS2 (ETS proto-oncogene 2, transcription factor)
- EVPL (envoplakin)
- EZH2 (enhancer of zeste 2 polycomb repressive complex 2 subunit)
- FHIT (fragile histidine triad diadenosine triphosphatase)
- FLT3 (fms related receptor tyrosine kinase 3)
- GADD45A (growth arrest and DNA damage inducible alpha)
- GATA2 (GATA binding protein 2)
- HMOX1 (heme oxygenase 1)
- HOXA9 (homeobox A9)
- HPGD (15-hydroxyprostaglandin dehydrogenase)
- IFNG (interferon gamma)
- IGF1 (insulin like growth factor 1)
- MECOM (MDS1 and EVI1 complex locus)
- MRPL28 (mitochondrial ribosomal protein L28)
- MSI2 (musashi RNA binding protein 2)
- MYC (MYC proto-oncogene, bHLH transcription factor)
- NXT1 (nuclear transport factor 2 like export factor 1)
- PDCD5 (programmed cell death 5)
- PIK3R4 (phosphoinositide-3-kinase regulatory subunit 4)
- PRDM2 (PR/SET domain 2)
- PTBP2 (polypyrimidine tract binding protein 2)
- RAB3GAP2 (RAB3 GTPase activating non-catalytic protein subunit 2)
- SOCS1 (suppressor of cytokine signaling 1)
- SUB1 (SUB1 regulator of transcription)
- TET2 (tet methylcytosine dioxygenase 2)
- TP53 (tumor protein p53)
- TPO (thyroid peroxidase)
- XRCC1 (X-ray repair cross complementing 1)

Gene list: Cml Progression
Link: https://www.disgenet.org/browser/0/1/0/C1739405
